Phenotype: behavior phenotype
Species: Caenorhabditis elegans
Database: WormBase phenotype annotations
Description: Variations in the specific actions or reactions in response to external or internal stimuli compared to that observed in control animals.
Identifier: WBPhenotype:0000517
Synonyms: behavior abnormal; behavior variant
Parent terms: is a physiology phenotype
Child terms with annotated genes: organism behavior variant (3273); associative learning variant (32); associative memory phenotype (49)
Further genes annotated only to more specific terms: 3305

Genes whose perturbation gives this phenotype (7):
- unc-104 (Kinesin-like protein unc-104): (allele) WBPaper00001424
- cyp-13A12 (Cytochrome P450): (allele) WBPaper00042573
- daf-18 (Phosphatidylinositol 3,4,5-trisphosphate 3-phosphatase and dual-specificity protein phosphatase daf-18): (allele) WBPaper00027757; (RNAi) WBPaper00027757
- myo-3 (Myosin-3): (allele) WBPaper00001202
- npr-19 (G-protein coupled receptors family 1 profile domain-containing protein): (allele) WBPaper00065299
- elo-5 (Long chain fatty acid elongase 5): (allele) WBPaper00046678; (RNAi) WBPaper00046678
- unc-86 (Transcription factor unc-86): (allele) WBPaper00000179
